GCUUCUU
Homo sapiens, miEAA, miRBase Seed family mature

microRNAs (2):
hsa-miR-103a-1-5p, hsa-miR-103a-2-5p
